# PD226936

Organism: Homo sapiens
Source: Probes & Drugs

Targets (10):
- NPC1 (NPC intracellular cholesterol transporter 1): biochemical pActivity 6.0
- RAB9A (RAB9A, member RAS oncogene family): biochemical pActivity 6.1
- ALDH1A1 (aldehyde dehydrogenase 1 family member A1): biochemical pActivity 4.45
- HPGD (15-hydroxyprostaglandin dehydrogenase): biochemical pActivity 4.8
- HTT (huntingtin): biochemical pActivity 4.45
- KDM4E (lysine demethylase 4E): biochemical pActivity 5.4
- LMNA (lamin A/C): biochemical pActivity 5.4
- RORC (RAR related orphan receptor C): biochemical pActivity 4.7
- MEN1 (menin 1): biochemical pActivity 4.65
- KMT2A (lysine methyltransferase 2A): biochemical pActivity 4.65
